Gene set: OVISE
Species: Homo sapiens
Database: Harmonizome dataset CCLE Cell Line Gene CNV Profiles
Description: Human ovarian carcinoma cell line from clear cell adenocarcinoma. (BRENDA Tissue and Enzyme Source Ontology, BTO_0003498)
Set type: cell line
Association: gene-cell line associations by copy number variation of gene across cell lines
Measurement: copy number variation by microarray

High copy number (1024):
MARCO, EPB41L5, TMEM185B, TMEM37, NIFK, TSN, CFAP221, NIFK-AS1, PTPN4, RALB, SCTR, RNU4ATAC, TFCP2L1, CLASP1, LINC01101, DBI, AP3S1, EN1, STEAP3, C2orf76, TMEM177, LINC00511, INHBB, CCDC93, C1QL2,
GLI2, DDX18, INSIG2, MIR555, NAGLU, MIR5010, ATP6V0A1, FCGBP, MFF, HNRNPM, KANK3, PRAM1, MYO1F, NDUFA7, RPS28, MIR4999, ANGPTL4, RAB11B-AS1, ZNF414, ADAMTS10, RAB11B, MARCHF2, ACTL9, ASH1L, OR2Z1,
OR7D4, OR7D2, MBD3L1, MUC16, OR7G3, OR7G1, ZNF558, OR1M1, OR7G2, ZNF317, RUSC1-AS1, RUSC1, PKLR, FDPS, HCN3, LINC00293, HCRT, GHDC, KCNH4, HSPB9, KAT2A, RAB5C, DHX58, STAT5B, STAT5A,
COL4A3, CAVIN1, STAT3, ZNF585A, ZNF585B, ZNF383, BABAM2, PARD3B, ZNF512, SLC4A1AP, SUPT7L, GPN1, CCDC121, SPATA31H1, RBKS, MRPL33, BABAM2-AS1, SEMA5B, ZNF420, CD320, OR7E24, ZNF699, ZNF559, ZNF177, ZNF559-ZNF177,
ZNF266, PKN1, ZNF560, ZNF426, ACOXL, ADGRE5, NLGN1, RRS1, RRS1-DT, ADHFE1, MSI2, ZC3H8, ZC3H6, RGPD8, MERTK, TMEM87B, ANAPC1, FBLN7, LOC284412, SULT1C3, TACC2, MIR3941, PLEKHA1, ARMS2, HTRA1,
POLR2I, TBCB, COX7A1, CAPNS1, ZNF565, ZNF146, DNASE2, RASA2, LDB1, ZBTB38, SAMD1, PRKACA, LOC113230, ADGRL1, LOC100507373, ASF1B, BCL2L11, VXN, IL1A, IL1B, IL36RN, IL36A, IL36B, IL38, MIR4267,
IL37, IL36G, ZNF490, NSMCE4A, RTBDN, MAST1, DNAJB11, AHSG, FETUB, TBCCD1, CRYGS, THAP8, C8orf44, VCPIP1, SGK3, C8orf44-SGK3, MYBL1, SOWAHC, SEPTIN10, SLC5A7, SLC20A1, FLJ42351, CHCHD5, POLR1B, TTL,
SULT1C2, SULT1C4, SULT1C5P, ZNF875, ZNF573, ZNF571, ZNF781, ZFP30, ZNF607, FOSL2, ZNF527, LIMS1, BTBD16, LOC100631378, GADD45GIP1, RAD23A, LOC644554, WDR87, DAND5, KLF1, SYCE2, GCDH, FARSA, CALR, LGALS7,
LGALS4, CAPN12, LGALS7B, TSLIG3C, SPRED3, RASGRP4, GGN, PSMD8, KCNK6, YIF1B, C19orf33, CATSPERG, PPP1R14A, SPINT2, DPF1, SIPA1L3, PALM3, RLN3, IL27RA, LOC100505716, RFX1, DCAF15, PODNL1, CC2D1A, MIR181D,
MIR181C, MIR24-2, MIR27A, BRME1, NANOS3, MIR23AHG, MIR23A, MRI1, C19orf53, YJU2B, ZSWIM4, ANKRD18DP, KPTN, ZNF541, PLB1, FLT3LG, SLC17A7, GFY, PIH1D1, KASH5, ALDH16A1, PTH2, ZNF791, MIR150, SNORD32A,
SNORD34, SNORD33, RPL13A, RPS11, SNORD35A, SNORD35B, CKAP2L, ZNF780B, ZNF780A, WDR4, SNORD41, FBXW9, DHPS, MAN2B1, WDR83, WDR83OS, ZNF793, ZNF540, ZNF571-AS1, PDE9A, TNPO2, GET3, TRIR, ATE1, ZNF546,
PSMC4, ECRG4, UXS1, NDUFV3, PKNOX1, CBS, U2AF1, CRYAA, ZNF564, NCK2, LOC729683, LIMD2, STRADA, RGPD3, ST6GAL2, ZNF569, ZNF570, CCDC138, RANBP2, EDAR, L3MBTL4, GCC2, NAPA-AS1, NAPA, ZNF799,
ZNF709, WDR62, ACTN4, HNRNPL, ECH1, RINL, EIF3K, MAP4K1, SIRT2, RYR1, SUPT5H, DLL3, TIMM50, PLEKHG2, RPS16, EID2B, LOC100129935, EID2, SELENOV, LGALS14, LGALS13, LGALS16, LGALS17A, CLC, TACO1,
FAM138B, MTLN, LOC100507334, MALL, NPHP1, KCNH6, ACE, CYB561, FGFR2, NOSIP, SLC8A2, PSD4, DDX39A, JUNB, RSPH1, TFF3, HOOK2, BEST2, TFF1, RNASEH2A, PRDX2, TMPRSS3, TFF2, ZNF295-AS1, ZBTB21,
UMODL1-AS1, FBL, LEUTX, DYRK1B, ABCG1, UBASH3A, ZNF433, ZNF763, ZNF878, ZNF700, ZNF844, SLC37A1, WWTR1-AS1, MIR4266, SH3RF3-AS1, MIR4265, LOC285000, ADIPOQ, SNORD2, KNG1, PFN2, LOC646903, ANKUB1, COMMD2, RNF13,
ZNF443, WWTR1, TM4SF4, TM4SF1, TM4SF18, NACC1, LYL1, TRMT1, IER2, STX10, ZNF625, ZNF136, ZNF788P, ZNF20, ZNF625-ZNF20, POU3F3, GH2, TCAM1P, GH1, PRR29, CSH2, ICAM2, CD79B, CSH1, FTSJ3,
PSMC5, CCDC47, MAP3K3, DDX42, SMARCD2, MIR4782, SLC35F5, PLGLA, LINC01114, LINC01102, LOC100287010, TMEM86B, PPP6R1, HSPBP1, ZNF442, ZNF563, ZNF44, MIR4263, MIR4471, ANKRD46, NFKBIB, CCER2, LINC00662, FOXD4L1, ZNF439,
ZNF69, WASH2P, DDX11L2, PAX8-AS1, EPS8L1, ZNF628, CACNA1A, NAT14, GP6, SHISA7, UBE2S, ISOC2, NFIX, DCAF7, PAK4, IFNL2, FBXO27, SYCN, NCCRP1, ACP7, IFNL3, FBXO17, MRPS12, SARS2, PCDHA11,
TMEM150B, BRSK1, RPL28, IL11, KMT5C, COX6B2, TMEM238, GARIN5B, TMEM190, RDH13, GMFG, LRFN1, IFNL1, MIR4530, ZFP36, MED29, PAF1, SAMD4B, FCGRT, GYG1, SH3RF3, HLTF, HLTF-AS1, HPS3, C2CD2,
CP, ERN1, SNORA81, SNORA4, SNORA63, MIR1248, MRPS9, LGALS9, CHST10, TSLIG2, SNORD104, SNORA50C, NMS, HINT3, LONRF2, SWSAP1, TMEM205, CCDC159, PLPPR2, RAB3D, TSPAN16, CSHL1, MILR1, MIR5047, DDX5,
MIR3064, POLG2, TNNT1, PTPRH, DNAAF3, SYT5, TNNI3, PANTR1, KRTCAP3, FNDC4, NRBP1, GCKR, IFT172, SCN4A, ZNF653, ACP5, ZNF627, ELOF1, PRKCSH, ODAD3, CNN1, ECSIT, ELAVL3, EPOR, RGL3,
TSC22D2, ANGPTL8, KANK2, DOCK6, MIR4522, WSB1, CREG2, RFX8, CTR9, SNORD97, EIF4G2, SNX31, RABL2A, ZNF491, ZNF440, ZNF441, SBK2, SBK3, SSC5D, ZNF579, FIZ1, ZBED5, ZBED5-AS1, NLRP8, RCN3,
ZNF823, HRG, ZNG1B, NLRP13, RFC4, EIF4A2, PDCL3, KSR1, TEX2, TBC1D3P5, FHL2, ARHGAP27P1, PECAM1, CEP95, ZNF513, FTH1P3, PPM1G, TMEM182, SLC67A2, IL1R1, IL1R2, SNORD89, CNOT11, RNF149, MIR5696,
SLC9A2, IL36R, IL33R, ZNF833P, IL1RN, PAX8, ZNF524, ZNF865, PPP1R12C, CCDC106, ZNF581, ZNF580, U2AF2, ZNF784, PPY2P, NLRP4, NLRP11, NOS2, LYRM9, RNF10, GATC, SRSF9, DYNLL1, NRAV, COQ5,
GPR45, TGFBRAP1, RPL31, IL18RAP, MIR4772, SLC9A4, SMURF2, LINC00525, IL18R1, ENO4, NLK, PYY2, IL22, IL26, SNORD4B, SNORD4A, TLCD1, SNORD42B, SNORD42A, RPL23A, RAB34, PNLIP, PNLIPRP1, PNLIPRP2, PNLIPRP3,
SPMIP5, FKBP10, JUP, P3H4, ERAL1, FAM222B, MAP4K4, DMBT1, UNC50, COA5, MGAT4A, CNGA3, INPP4A, KRT18P55, PROCA1, TXNDC9, SHTN1, EMX2, VAX1, KCNK18, MIR3663, EMX2OS, SLC18A2, CNTNAP5, KIFBP,
DDX21, DDX50, UQCRFS1, EPN1, NEK8, TRAF4, AFF3, SOAT1, HSPA12A, CYP24A1, PKD1L1, C2orf15, LIPT1, MITD1, MRPL30, TSGA10, CRACDL, SUPT6H, SDF2, VWA3B, TMEM97, IFT20, SEBOX, MIR4723, VTN,
VMA12, NPAS2, TBC1D8, SAXO6, CCAR1, MIR4435-2HG, PDZD8, RAP1B, SNORA70G, LOC100505835, LINC00906, NFKBIE, MIR4647, SLC35B2, TMEM151B, HSP90AB1, DRC5, EMILIN2, PTPRB, PLEKHH3, CCR10, TUBG2, TUBG1, COL13A1, CNTD1,
VPS25, WNK4, COA3, RAMP2-AS1, RAMP2, SLC13A2, SARM1, BLTP2, EIF5B, SPAG5-AS1, SPAG5, RSKR, ALDOC, LYG2, LYG1, SRGN, TNFAIP1, POLDIP2, STOX1, NLRP9, KCNMB4, LOC727896, LPIN2, LOC100507250, REV1,
PTPRR, VPS26A, HSD17B1, SPATS1, AARS2, PSMC3IP, COASY, MLX, CNTNAP1, EFNA2, FAM174C, PIGS, UNC119, FOXN1, CNOT2, LYZ, YEATS4, CPSF6, MIR1279, NBR2, MIR484, ABCC1, NDE1, SUPV3L1, RND2,
VAT1, RUNDC1, RPL27, IFI35, PTGES3L, CDC5L, HK1, BECN1, TACR2, HKDC1, SLC46A1, LINC00671, AOC2, AOC3, AOC4P, G6PC1, AARSD1, PTGES3L-AARSD1, PSME3, RETREG3, NUP107, GJD3, MUM1, CIRBP, CIRBP-AS1,
DEMA1, LOC339803, SANBR, EZH1, GAMT, DLGAP1-AS3, DAZAP1, TM4SF20, CREM, MYOM1, MARF1, NEUROG3, FAM241B, LOC284395, BEST3, NDUFS7, AHSA2P, TMUB2, ATXN7L3, HROB, ASB16-AS1, ASB16, FRS2, LRRC10, CCT2,
MIR3913-2, MIR3913-1, CEP20, RPS15, CUL2, MYL12B, MYL12A, CDC6, UMODL1, POLRMT, HCN2, RNF126, FGF22, BSG, TOP2A, SLC35E3, TNS4, RAB3IP, RARA, ATP5F1D, MIDN, USP34, G6PC3, TMEM101, NAGS,
LSM12, DLGAP1-AS1, TGIF1, PARD3, GZMM, CDC34, TSPAN15, GPX4, CD300LG, FAM215A, PRSS57, FSTL3, SBNO2, ARHGAP45, POLR2E, BMERB1, IGFBP4, CBARP, HDAC5, PPY, PYY, MISP, PALM, STK11, MIR2117,
ABCC6, CNN2, GRIN3B, TMEM259, WIPF2, CCDC200, TMEM106A, WDR18, MIP, TIMELESS, SPRYD4, ABCA7, MYH11, MPP2, MIR4745, ARL4D, PTBP1, MIR3187, PLPPR3, MDM2, CPM, NBR1, GLS2, SAP30BP, ERLN,
ITGB4, CFD, ELANE, PRTN3, AZU1, ETV4, DHX8, DLGAP1, PCDHA10, MIR3678, MEOX1, ARID3A, MPP3, TPGS1, SMIM5, RECQL5, MADCAM1, KISS1R, SOST, DUSP3, TMEM94, TSEN54, CASKIN2, GRB2, MIR4748,
TMED1, MIR199A1, CFAP97D1, TIMM29, YIPF2, LMO2, C19orf38, R3HDM4, CARM1, FGD5, ZNF121, ZNF561, ZNF561-AS1, ZNF562, MED16, LOC202181, ILF3-DT, SLC6A6, CHADL, MYO15B, CCDC174, FBXL12, ZNF846, ZNF812P, UBL5,
XPC, PIN1, LSM3, LLGL2, C11orf91, CD59, CHCHD4, TMEM43, MIR638, QTRT1, SLC44A2, ILF3, CYP2A13, ATG4D, MIR1238, GRIP2, DNM2, FAM194C, FBXO3, ZNF526, CYP2F1, DEDD2, B4GALT7, MXD3, PRELID1,
RAB24, NSD1, L3MBTL2, CDKN2D, B9D2, EXOSC5, TMEM91, GRIK5, ZNF574, AP1M2, SMARCA4, KRI1, AXL, HNRNPUL1, CCDC97, FGD5P1, KEAP1, SPC24, KIAA1549L, RABAC1, ATP1A3, PFN3, F12, GRK6, SLC34A1,
PRR7-AS1, PRR7, CCNY, RGS14, LMAN2, RANGAP1, LDLR, NAT10, CAPRIN1, ERICH4, TGFB1, DMAC2, B3GNT8, BCKDHA, POU2F2, MIR4323, LOC100505622, WNT7A, CYP2G1P, LINC00910, TPRXL, CEACAM7, LYPD4, DMRTC2, RPS19,
CD79A, ARHGEF1, OLFM2, SHFL, RDH8, COL5A3, C3P1, DBN1, CEACAM3, SNORD105, SNORD105B, FAM193B, TMED9, PDLIM7, DDX41, DOK3, PPAN, ANGPTL6, S1PR5, HIPK3, CYP2S1, ABTB2, EIF3G, P2RY11

Low copy number (301):
MAP2K5, TLR1, RPTOR, GYPE, PDCD6IPP2, GOLGA6L7, TEX264, PNPLA1, CDH12, USP17L1, USP17L4, ZNF705G, STAT1, GOLGA8DP, MIR5009, CRIM1, POM121L8P, IGSF3, FAM66B, CFHR4, FTO, TMEM132B, NUTM2A-AS1, SLC7A2, NALCN-AS1,
HPSE2, CIMAP1B, CACNA2D3, MIR3186, EIF4A3, CBX4, MIR4740, CCDC40, OR2T5, TMEM105, FAAP100, LINC00482, MIR4739, ENPP7, SGSH, GAA, CARD14, CBX8, BAHCC1, BBS9, STK32B, LUZP2, FSCN2, ACTG1, TBC1D5,
MIR4730, ENDOV, SLC26A11, CBX2, MIR4273, TMEM132C, ENGASE, SYNGR2, TK1, AFMID, IL40, SOCS3, BIRC5, TMEM235, SFTPA2, LOC100294362, NPTX1, ADAD2, SCARNA16, TEPSIN, NDUFAF8, SNHG20, TSPAN10, PDE6G, OXLD1,
CCDC137, NPLOC4, FLJ45079, CHMP6, TMC8, TMC6, TNRC6C, CEP131, ARL16, LOC284294, CELF4, CANT1, LGALS3BP, C1QTNF1, C1QTNF1-AS1, TIMP2, CEP295NL, P4HB, GCGR, MCRIP1, PPP1R27, SLC25A10, MRPL12, HGS, TPPP,
USP36, FGF19, LOC100507351, LTO1, CCND1, FAM177A1, SLC38A10, PGS1, ARHGDIA, ALYREF, ANAPC11, PPP1CA, RAD9A, TBC1D10C, CLCF1, NDUFV1, NUDT8, DOC2GP, LCE1C, ACY3, GSTP1, TBX10, RNF213, PTPRCAP, CABP4,
CDK2AP2, GPR152, RPS6KB2, CORO1B, TMEM134, CABP2, CARNS1, ALDH3B2, MYEOV, MAFG-AS1, MAFG, PYCR1, SIRT7, PCYT2, NPB, MYADML2, POLD4, FGF4, PRAMEF1, PITPNM1, AIP, NOTUM, FGF3, MIR4316, GPIHBP1,
NAALADL2, ASPSCR1, STRA13, MRGPRF, GDNF, DNAJC21, BRIX1, DCXR, GPS1, DUS1L, RAC3, SEC14L1, LRRC45, MRGPRD, RAD1, C11orf24, LOC100130987, PRLR, TPCN2, FASN, OR2T2, CYTH1, TEX19, UTS2R, CD7,
ZNF705B, RFNG, CAPSL, RANBP3L, IL7R, SKP2, LMBRD2, MIR580, WWOX, AGXT2, TTC23L, NUP155, IGHMBP2, SLC16A3, SECTM1, CSNK1D, SLC1A3, EGFLAM-AS4, TTC33, PTGER4, LOC100506548, SNORD72, RPL37, NADK2, TARS1,
AMACR, C1QTNF3, RXFP3, MTMR12, MROH2B, ALDH3B1, MIR4691, NDUFS8, MRPL21, ANO1, CES1P1, LOC646719, LOC100132356, ANXA2R, PAIP1, C5orf22, MIR4279, LOC153684, GOLPH3, RICTOR, TKT, SELENOP, DAB2, MIR3650, LIFR,
UGT3A2, ZNF622, LOC340113, SUB1, TCIRG1, KMT5B, ZNF717, OGFOD3, HMGCS1, CCL28, TMEM267, NIM1K, LOC648987, C5orf34, RIMOC1, FBXO4, GAL, TESMIN, CCDC152, BASP1-AS1, AUTS2, NNT, PRKAA1, OSMR, EGFLAM,
ADAMTSL3, NPR3, GHR, OR2T3, CPLANE1, ZFR, WDR70, BASP1, CHKA, LRP5, DROSHA, ZBTB35, CYBC1, HEXD, FOXK2, MGAT5B, FYB1, LOC100130744, DNAH17, CARD6, SPEF2, OTULINL, LOC401177, SNORD123, SNHG18,
TAS2R1, UNC93B1, OXCT1, RAB40B, BEND3P3, FN3KRP, FN3K, NARF, MIR4637, ANKH, MRPS30, NIPBL, MARCHF6, CCT5, CMBL, PPP6R3, C9, UGT3A1, CPT1A, ZNF750, C1QTNF3-AMACR, OTULIN, PLCXD3, PPFIA1, CTTN,
ANKRD33B
